Organism: Sus scrofa
Source: miEAA, miRBase Chromosomes mature

microRNAs (40):
ssc-miR-2366, ssc-miR-126-5p, ssc-miR-199b-5p, ssc-miR-9793-5p, ssc-miR-31, ssc-miR-628-5p, ssc-miR-9822-3p, ssc-miR-122-3p, ssc-miR-9831-3p, ssc-miR-9857-5p, ssc-miR-455-5p, ssc-miR-491, ssc-miR-30a-3p, ssc-miR-181a, ssc-miR-219b-3p, ssc-miR-101, ssc-miR-126-3p, ssc-miR-1285, ssc-miR-30a-5p, ssc-miR-9832-3p, ssc-miR-628-3p, ssc-miR-32, ssc-miR-378b-3p, ssc-miR-9787-3p, ssc-miR-9824-5p,
ssc-miR-9823-5p, ssc-miR-190a, ssc-miR-9815-3p, ssc-miR-181b, ssc-miR-455-3p, ssc-miR-204, ssc-miR-9821-5p, ssc-miR-30c-5p, ssc-miR-339, ssc-miR-122-5p, ssc-miR-199b-3p, ssc-miR-9812-3p, ssc-miR-9838-5p, ssc-miR-30c-3p, ssc-miR-7-5p

microRNA set: Chromosome 1
